Human alphaherpesvirus 1 strain KOS: curated Gene Ontology annotations
Source: UniProt-GOA
Evidence codes: IDA direct assay; IMP mutant phenotype; IPI physical interaction; ISS sequence or structural similarity; TAS traceable author statement

DNA double-strand break processing involved in repair via single-strand annealing (biological process, GO:0010792)
- DBP (Major DNA-binding protein): involved in, IMP PMID:22912580

symbiont entry into host cell (biological process, GO:0046718)
- gD (Envelope glycoprotein D): involved in, IDA PMID:22146396

host cell Golgi apparatus (cellular component, GO:0044177)
- gD: located in, ISS

virion membrane (cellular component, GO:0055036)
- gD: located in, ISS

RNA nuclease activity (molecular function, GO:0004540)
- UL41 (Virion host shutoff protein): enables, TAS PMID:14747533

identical protein binding (molecular function, GO:0042802)
- gB (Envelope glycoprotein B): enables, IPI with UniProtKB:P06437 PMID:23850455

receptor ligand activity (molecular function, GO:0048018)
- gD: enables, IDA PMID:39048823; enables, IDA PMID:39048830
